GO term: regulation of protein autophosphorylation
Species: Mus musculus
Database: Gene Ontology annotations
Description: Any process that modulates the frequency, rate or extent of addition of the phosphorylation by a protein of one or more of its own residues.
Identifier: GO:0031952
Synonyms: regulation of protein amino acid autophosphorylation
Parent terms: is a regulation of protein phosphorylation
Regulates: regulates protein autophosphorylation
Child terms with annotated genes: negative regulation of protein autophosphorylation (5); positive regulation of protein autophosphorylation (13); regulation of peptidyl-tyrosine autophosphorylation (3)
Aspect: biological process
Evidence codes: IDA direct assay; ISO sequence orthology; ISS sequence or structural similarity

Genes annotated directly (6):
- Eef2k (eukaryotic elongation factor-2 kinase): involved in, IDA PMID:9144159
- Epha7 (Eph receptor A7): involved in, IDA PMID:11089974
- Mob1b (MOB kinase activator 1B): involved in, ISS; ISO
- Ppp2ca (protein phosphatase 2 (formerly 2A), catalytic subunit, alpha isoform): acts upstream of or within, ISO PMID:19029245
- Ppp2r5b (protein phosphatase 2, regulatory subunit B', beta): acts upstream of or within, ISO PMID:19029245
- Ppp2r5d (protein phosphatase 2, regulatory subunit B', delta): acts upstream of or within, ISO PMID:19029245

Further genes annotated to more specific terms (18):
Jun, Nek10, Gfra2, Iqgap1, Vegfa, Rap2a, Nrg1, Rap2c, Ctnnd1, Prlr, Ptprc, Errfi1, Rassf2, Ngf, Tom1l1, Vegfc, Rap2b, Chp1
